# Abnormal Ulna Morphology MP:0005108

Organism: Mus musculus
Source: Enrichr library MGI Mammalian Phenotype Level 4 2024
Set type: genes associated with a phenotype
Resource: http://www.informatics.jax.org/

Genes (29):
- Ror2 (receptor tyrosine kinase-like orphan receptor 2)
- Col9a2 (collagen, type IX, alpha 2)
- Cilk1 (ciliogenesis associated kinase 1)
- Fbn2 (fibrillin 2)
- Duoxa2 (dual oxidase maturation factor 2)
- Hoxa11 (homeobox A11)
- Sik3 (SIK family kinase 3)
- Amer1 (APC membrane recruitment 1)
- Ltbp1 (latent transforming growth factor beta binding protein 1)
- Cyp27b1 (cytochrome P450, family 27, subfamily b, polypeptide 1)
- Runx2 (runt related transcription factor 2)
- MORC2
- Wnt7a (WNT family member 7A)
- Cdk20 (cyclin dependent kinase 20)
- Tbx3 (T-box 3)
- Lrrk1 (leucine-rich repeat kinase 1)
- Hoxd12 (homeobox D12)
- Col2a1 (collagen, type II, alpha 1)
- Tram2 (translocating chain-associating membrane protein 2)
- Tbx15 (T-box 15)
- Ift80 (intraflagellar transport 80)
- Fmn1 (formin 1)
- Fgfr3 (fibroblast growth factor receptor 3)
- Tent5a (terminal nucleotidyltransferase 5A)
- Cpap (centrosome assembly and centriole elongation protein)
- Flnb (filamin, beta)
- Hoxd11 (homeobox D11)
- Pkd1 (polycystin 1, transient receptor potential channel interacting)
- Slc29a4 (solute carrier family 29 (nucleoside transporters), member 4)
